Organism: Arabidopsis thaliana
Source: AGRIS AtRegNet (part 1 of 2)

DAP-seq targets, PMID 27203113 (3857):
4CL1, 4CL2, 4CL3, AAC1, AAE18, AAE7, AARE, AAT, ABA4, ABC4, ABCA2, ABCA4, ABCA8, ABCB1, ABCB15, ABCB17, ABCB18, ABCB20, ABCB27, ABCB7, ABCC11, ABCD1, ABCF1, ABCG11, ABCG12,
ABCG13, ABCG16, ABCG2, ABCG23, ABCG26, ABCG28, ABCG29, ABCG3, ABCG32, ABCG33, ABCG6, ABCI11, ABCI15, ABCI19, ABCI20, ABF1, ABI3, ABO1, ABR1, ACA10, ACA2, ACA5, ACA7, ACA8, ACBP6,
ACLA-1, ACLA-2, ACLA-3, ACLB-1, ACOS5, ACP1, ACR7, ACS4, ACS5, ACT8, ACYB-2, ADCL, ADF4, ADF5, ADK1, ADK2, ADL6, ADR1, ADR1-L2, ADS2, ADS4, ADT1, ADT4, ADT5, ADT6,
AER, AFB5, AFH1, AFH14, AGL12, AGL16, AGL33, AGL36, AGL41, AGL48, AGL6, AGL79, AGL82, AGL86, AGL92, AGL95, AGO1, AGO4, AGO9, AGP10, AGP11, AGP19, AGP20, AGP21, AGP26,
AGP3, AGP30, AGP31, AGP9, AHL22, AIB, AIG1, AIG2, AILP1, AIR1, AK-HSDH I, AK-LYS1, AL2, AL6, ALA1, ALA2, ALB3, ALDH2B7, ALDH3H1, ALDH3I1, ALY2, AMT1;2, AN3, ANAC026, ANAC087,
ANK, ANNAT3, ANT1, AO1, AO4, AOP2, AOP3, AP4.3A, APC1, APC8, APG2, APG5, APK, APK2B, APM1, APR1, APS2, APT1, APX5, APY2, ARA7, ARAC5, ARAD2, ARF1, ARF11,
ARF16, ARF19, ARFA1F, ARFB1B, ARGAH1, ARI8, ARK2, ARL2, ARLA1C, ARO4, ARPC4, ARR3, ARR7, ARR9, AS2, ASA1, ASD1, ASG2, ASL1, ASL5, ASN1, ASP3, ASP4, AT1G01115, AT1G01490,
AT1G01570, AT1G01725, AT1G01890, AT1G01980, AT1G02030, AT1G02110, AT1G02190, AT1G02380, AT1G02460, AT1G02590, AT1G02650, AT1G02990, AT1G03040, AT1G03710, AT1G03920, AT1G04200, AT1G04300, AT1G04320, AT1G04480, AT1G04660, AT1G05135, AT1G05170, AT1G05270, AT1G05290, AT1G05370,
AT1G05380, AT1G05450, AT1G05562, AT1G05660, AT1G06000, AT1G06100, AT1G06340, AT1G06550, AT1G06590, AT1G06840, AT1G07100, AT1G07270, AT1G07440, AT1G07520, AT1G07690, AT1G07730, AT1G07870, AT1G08040, AT1G08610, AT1G08760, AT1G08910, AT1G09130, AT1G09176, AT1G09280, AT1G09320,
AT1G09460, AT1G09600, AT1G09812, AT1G09870, AT1G09880, AT1G10020, AT1G10110, AT1G10140, AT1G10180, AT1G10350, AT1G10380, AT1G10390, AT1G10410, AT1G10530, AT1G10640, AT1G10747, AT1G10800, AT1G11050, AT1G11090, AT1G11112, AT1G11230, AT1G11330, AT1G11360, AT1G11370, AT1G11440,
AT1G11608, AT1G11770, AT1G11820, AT1G11860, AT1G12000, AT1G12100, AT1G12230, AT1G12330, AT1G12380, AT1G12411, AT1G12460, AT1G12570, AT1G13130, AT1G13350, AT1G13370, AT1G13730, AT1G13830, AT1G13940, AT1G14040, AT1G14170, AT1G14315, AT1G14430, AT1G14455, AT1G14580, AT1G14600,
AT1G14686, AT1G14710, AT1G15120, AT1G15200, AT1G15260, AT1G15330, AT1G15400, AT1G15740, AT1G15800, AT1G15825, AT1G16100, AT1G16170, AT1G16220, AT1G16290, AT1G16310, AT1G16350, AT1G16515, AT1G16770, AT1G16790, AT1G17080, AT1G17200, AT1G17340, AT1G17430, AT1G18265, AT1G18485,
AT1G18700, AT1G18720, AT1G18735, AT1G18760, AT1G18810, AT1G18871, AT1G18900, AT1G19170, AT1G19190, AT1G19390, AT1G19450, AT1G19485, AT1G19660, AT1G19840, AT1G19880, AT1G20070, AT1G20290, AT1G20310, AT1G20380, AT1G20490, AT1G20550, AT1G20680, AT1G20816, AT1G20880, AT1G20950,
AT1G20967, AT1G21260, AT1G21420, AT1G21440, AT1G21470, AT1G21530, AT1G21695, AT1G21730, AT1G21810, AT1G21864, AT1G21920, AT1G22067, AT1G22180, AT1G22403, AT1G22410, AT1G22440, AT1G22470, AT1G22540, AT1G22600, AT1G22830, AT1G22980, AT1G23037, AT1G23040, AT1G23050, AT1G23052,
AT1G23120, AT1G23205, AT1G23460, AT1G23710, AT1G23830, AT1G23850, AT1G23910, AT1G24000, AT1G24140, AT1G24212, AT1G24267, AT1G24430, AT1G24600, AT1G25500, AT1G25530, AT1G25550, AT1G26160, AT1G26200, AT1G26240, AT1G26270, AT1G26330, AT1G26500, AT1G26590, AT1G26640, AT1G26690,
AT1G26740, AT1G26815, AT1G26911, AT1G26916, AT1G26920, AT1G27090, AT1G27190, AT1G27200, AT1G27220, AT1G27250, AT1G27285, AT1G27330, AT1G28007, AT1G28120, AT1G28400, AT1G28410, AT1G28610, AT1G28630, AT1G28680, AT1G28815, AT1G29025, AT1G29070, AT1G29179, AT1G29190, AT1G29320,
AT1G29380, AT1G29530, AT1G29630, AT1G29880, AT1G30050, AT1G30080, AT1G30090, AT1G30130, AT1G30260, AT1G30320, AT1G30475, AT1G30720, AT1G30730, AT1G30750, AT1G30820, AT1G31130, AT1G31300, AT1G31380, AT1G31400, AT1G31440, AT1G31490, AT1G31670, AT1G31710, AT1G31730, AT1G31850,
AT1G31900, AT1G31935, AT1G31983, AT1G32190, AT1G32290, AT1G32520, AT1G32650, AT1G32670, AT1G32740, AT1G32780, AT1G33010, AT1G33080, AT1G33230, AT1G33440, AT1G33510, AT1G33530, AT1G33600, AT1G34020, AT1G34042, AT1G34047, AT1G34110, AT1G34350, AT1G34360, AT1G34580, AT1G34640,
AT1G35146, AT1G35180, AT1G35181, AT1G35186, AT1G35405, AT1G35513, AT1G35590, AT1G35663, AT1G35740, AT1G35830, AT1G36070, AT1G36078, AT1G36105, AT1G36270, AT1G36320, AT1G36630, AT1G36675, AT1G36770, AT1G37020, AT1G37113, AT1G41855, AT1G42110, AT1G42430, AT1G42700, AT1G42718,
AT1G42745, AT1G42888, AT1G43020, AT1G43030, AT1G43070, AT1G43300, AT1G43765, AT1G43835, AT1G43940, AT1G44191, AT1G44224, AT1G44478, AT1G44542, AT1G44970, AT1G44990, AT1G45150, AT1G45231, AT1G47280, AT1G47405, AT1G47410, AT1G47480, AT1G47485, AT1G47495, AT1G47570, AT1G47705,
AT1G47940, AT1G47970, AT1G47980, AT1G48060, AT1G48080, AT1G48095, AT1G48145, AT1G48290, AT1G48325, AT1G48330, AT1G48510, AT1G48570, AT1G48610, AT1G48745, AT1G48840, AT1G48860, AT1G48990, AT1G49030, AT1G49070, AT1G49250, AT1G49350, AT1G49490, AT1G49560, AT1G49640, AT1G49650,
AT1G49800, AT1G49830, AT1G49840, AT1G49975, AT1G50020, AT1G50040, AT1G50130, AT1G50180, AT1G50470, AT1G50620, AT1G50691, AT1G50740, AT1G51310, AT1G51320, AT1G51520, AT1G51750, AT1G51870, AT1G52100, AT1G52130, AT1G52190, AT1G52200, AT1G52370, AT1G52390, AT1G52420, AT1G52565,
AT1G52615, AT1G52660, AT1G52780, AT1G52820, AT1G53100, AT1G53110, AT1G53163, AT1G53260, AT1G53366, AT1G53400, AT1G53635, AT1G53780, AT1G54400, AT1G54410, AT1G54610, AT1G54955, AT1G54985, AT1G55040, AT1G55140, AT1G55152, AT1G55200, AT1G55210, AT1G55340, AT1G55535, AT1G55750,
AT1G55928, AT1G56020, AT1G56090, AT1G56150, AT1G56230, AT1G56300, AT1G56310, AT1G56400, AT1G56423, AT1G56540, AT1G56612, AT1G56660, AT1G56670, AT1G56690, AT1G57660, AT1G57710, AT1G57720, AT1G57780, AT1G57810, AT1G57850, AT1G58170, AT1G58242, AT1G58420, AT1G59660, AT1G59970,
AT1G60020, AT1G60590, AT1G61060, AT1G61255, AT1G61610, AT1G61670, AT1G61840, AT1G61960, AT1G61980, AT1G62085, AT1G62290, AT1G62305, AT1G62333, AT1G62410, AT1G62480, AT1G62820, AT1G62863, AT1G62950, AT1G63060, AT1G63070, AT1G63080, AT1G63100, AT1G63140, AT1G63170, AT1G63230,
AT1G63430, AT1G63550, AT1G63630, AT1G63660, AT1G63740, AT1G63840, AT1G63870, AT1G64130, AT1G64295, AT1G64600, AT1G64620, AT1G64628, AT1G64650, AT1G64680, AT1G65365, AT1G65570, AT1G65810, AT1G65850, AT1G65920, AT1G65940, AT1G66130, AT1G66345, AT1G66480, AT1G66553, AT1G66660,
AT1G66810, AT1G66880, AT1G67050, AT1G67180, AT1G67328, AT1G67340, AT1G67540, AT1G67600, AT1G67635, AT1G67700, AT1G67820, AT1G67856, AT1G67910, AT1G68185, AT1G68350, AT1G68440, AT1G68490, AT1G68568, AT1G68585, AT1G68710, AT1G68780, AT1G68810, AT1G68845, AT1G68850, AT1G68960,
AT1G69060, AT1G69080, AT1G69140, AT1G69150, AT1G69170, AT1G69300, AT1G69420, AT1G69430, AT1G69680, AT1G69760, AT1G69790, AT1G69828, AT1G69860, AT1G69910, AT1G69990, AT1G70130, AT1G70160, AT1G70340, AT1G70500, AT1G70570, AT1G70600, AT1G70640, AT1G70750, AT1G70885, AT1G70990,
AT1G71000, AT1G71691, AT1G71710, AT1G71970, AT1G72010, AT1G72070, AT1G72110, AT1G72130, AT1G72160, AT1G72230, AT1G72240, AT1G72350, AT1G72410, AT1G72540, AT1G73180, AT1G73200, AT1G73240, AT1G73380, AT1G73480, AT1G73530, AT1G73760, AT1G73940, AT1G74060, AT1G74360, AT1G74370,
AT1G74410, AT1G75160, AT1G75163, AT1G75190, AT1G75290, AT1G75370, AT1G75640, AT1G75670, AT1G75720, AT1G75800, AT1G75810, AT1G76020, AT1G76065, AT1G76070, AT1G76240, AT1G76250, AT1G76370, AT1G76400, AT1G76510, AT1G76530, AT1G76550, AT1G76610, AT1G76740, AT1G77030, AT1G77122,
AT1G77170, AT1G77500, AT1G77520, AT1G77525, AT1G77600, AT1G77660, AT1G77730, AT1G77855, AT1G78250, AT1G78400, AT1G78560, AT1G78730, AT1G78750, AT1G78990, AT1G79100, AT1G79170, AT1G79470, AT1G79529, AT1G79570, AT1G79600, AT1G79640, AT1G80220, AT1G80360, AT1G80610, AT1G80745,
AT2G01010, AT2G01023, AT2G01250, AT2G01275, AT2G01510, AT2G01600, AT2G01667, AT2G01720, AT2G01780, AT2G01820, AT2G01840, AT2G01900, AT2G02430, AT2G02490, AT2G02610, AT2G02630, AT2G03140, AT2G03240, AT2G03370, AT2G03460, AT2G03505, AT2G03740, AT2G03821, AT2G03920, AT2G03958,
AT2G04035, AT2G04280, AT2G04400, AT2G04495, AT2G04570, AT2G04610, AT2G04925, AT2G04930, AT2G05115, AT2G05220, AT2G05390, AT2G05410, AT2G05420, AT2G05632, AT2G05635, AT2G05670, AT2G05800, AT2G05801, AT2G05803, AT2G05920, AT2G05970, AT2G06090, AT2G06140, AT2G06780, AT2G06790,
AT2G06845, AT2G06910, AT2G07000, AT2G07100, AT2G07520, AT2G07530, AT2G07540, AT2G07550, AT2G07640, AT2G07660, AT2G07792, AT2G10020, AT2G10030, AT2G10160, AT2G10480, AT2G10931, AT2G10940, AT2G10960, AT2G10970, AT2G11150, AT2G11240, AT2G11530, AT2G11670, AT2G11820, AT2G11830,
AT2G12000, AT2G12400, AT2G12462, AT2G12475, AT2G12630, AT2G12945, AT2G13180, AT2G13295, AT2G13420, AT2G13422, AT2G13660, AT2G13705, AT2G14090, AT2G14255, AT2G14290, AT2G14520, AT2G14692, AT2G14810, AT2G14860, AT2G14870, AT2G14940, AT2G15030, AT2G15042, AT2G15045, AT2G15260,
AT2G15300, AT2G15580, AT2G15760, AT2G15880, AT2G15980, AT2G16225, AT2G16460, AT2G16510, AT2G16660, AT2G16710, AT2G16750, AT2G16760, AT2G16800, AT2G16900, AT2G17064, AT2G17240, AT2G17280, AT2G17490, AT2G17525, AT2G17670, AT2G17760, AT2G18115, AT2G18162, AT2G18480, AT2G18490,
AT2G18721, AT2G18735, AT2G18770, AT2G18890, AT2G18917, AT2G19210, AT2G19290, AT2G19385, AT2G19550, AT2G19730, AT2G19750, AT2G19796, AT2G20110, AT2G20250, AT2G20330, AT2G20400, AT2G20470, AT2G20760, AT2G20921, AT2G20970, AT2G21340, AT2G21640, AT2G21725, AT2G21990, AT2G22200,
AT2G22320, AT2G22400, AT2G22420, AT2G22510, AT2G22520, AT2G22530, AT2G22660, AT2G22750, AT2G22807, AT2G22890, AT2G22905, AT2G22930, AT2G23060, AT2G23120, AT2G23300, AT2G23450, AT2G23540, AT2G23690, AT2G23720, AT2G23900, AT2G23910, AT2G24140, AT2G24240, AT2G24280, AT2G24310,
AT2G24600, AT2G24620, AT2G24650, AT2G24700, AT2G24834, AT2G24945, AT2G25100, AT2G25210, AT2G25310, AT2G25355, AT2G25360, AT2G25530, AT2G25590, AT2G25650, AT2G25737, AT2G25970, AT2G26110, AT2G26450, AT2G26620, AT2G26940, AT2G27130, AT2G27160, AT2G27240, AT2G27260, AT2G27285,
AT2G27650, AT2G27680, AT2G27710, AT2G27770, AT2G27775, AT2G27900, AT2G27980, AT2G28050, AT2G28060, AT2G28410, AT2G28430, AT2G28450, AT2G28460, AT2G28540, AT2G28680, AT2G28790, AT2G28940, AT2G28970, AT2G29000, AT2G29040, AT2G29210, AT2G29600, AT2G29628, AT2G29679, AT2G29710,
AT2G29800, AT2G29860, AT2G30480, AT2G30630, AT2G30660, AT2G30680, AT2G30700, AT2G30720, AT2G30780, AT2G30850, AT2G30933, AT2G31040, AT2G31050, AT2G31210, AT2G31220, AT2G31370, AT2G31390, AT2G31820, AT2G31860, AT2G32170, AT2G32240, AT2G32430, AT2G32710, AT2G32870, AT2G33170,
AT2G33255, AT2G33360, AT2G33520, AT2G33680, AT2G33780, AT2G33850, AT2G33890, AT2G33970, AT2G34170, AT2G34310, AT2G34355, AT2G34590, AT2G34620, AT2G34800, AT2G34840, AT2G34930, AT2G35080, AT2G35120, AT2G35170, AT2G35208, AT2G35330, AT2G35410, AT2G35760, AT2G35810, AT2G35850,
AT2G35945, AT2G36210, AT2G36290, AT2G36370, AT2G36550, AT2G36560, AT2G36680, AT2G36720, AT2G36810, AT2G36860, AT2G36881, AT2G37195, AT2G37478, AT2G37480, AT2G37500, AT2G37690, AT2G37900, AT2G37930, AT2G38260, AT2G38304, AT2G38600, AT2G38680, AT2G38780, AT2G38823, AT2G38995,
AT2G39170, AT2G39240, AT2G39360, AT2G39710, AT2G39805, AT2G40070, AT2G40130, AT2G40815, AT2G40820, AT2G41040, AT2G41170, AT2G41415, AT2G41450, AT2G41451, AT2G41820, AT2G42020, AT2G42060, AT2G42140, AT2G42190, AT2G42220, AT2G42320, AT2G42520, AT2G42760, AT2G42940, AT2G42960,
AT2G43140, AT2G43160, AT2G43180, AT2G43386, AT2G43390, AT2G43420, AT2G43700, AT2G43745, AT2G43760, AT2G43770, AT2G43800, AT2G43830, AT2G44130, AT2G44304, AT2G44340, AT2G44383, AT2G44500, AT2G44581, AT2G44710, AT2G44735, AT2G44798, AT2G44820, AT2G44940, AT2G45290, AT2G45300,
AT2G45610, AT2G45910, AT2G45940, AT2G46040, AT2G46050, AT2G46060, AT2G46150, AT2G46320, AT2G46360, AT2G46535, AT2G46550, AT2G46690, AT2G46810, AT2G47360, AT2G47370, AT2G47530, AT2G47630, AT2G48030, AT2G48160, AT3G01015, AT3G01085, AT3G01300, AT3G01325, AT3G01350, AT3G01560,
AT3G01590, AT3G01760, AT3G01810, AT3G01820, AT3G01830, AT3G01980, AT3G02030, AT3G02160, AT3G02360, AT3G02430, AT3G02460, AT3G02640, AT3G02880, AT3G03150, AT3G03320, AT3G03590, AT3G03670, AT3G03700, AT3G03790, AT3G03920, AT3G03940, AT3G04020, AT3G04500, AT3G04550, AT3G04590,
AT3G04780, AT3G05050, AT3G05270, AT3G05320, AT3G05390, AT3G05460, AT3G05560, AT3G05602, AT3G05675, AT3G05685, AT3G06070, AT3G06200, AT3G06335, AT3G06390, AT3G06470, AT3G06530, AT3G06620, AT3G06770, AT3G07200, AT3G07210, AT3G07270, AT3G07290, AT3G07340, AT3G07500, AT3G07720,
AT3G07900, AT3G08530, AT3G08570, AT3G08600, AT3G08620, AT3G08630, AT3G08885, AT3G08890, AT3G09000, AT3G09032, AT3G09035, AT3G09200, AT3G09385, AT3G09980, AT3G10120, AT3G10680, AT3G10810, AT3G10845, AT3G10970, AT3G11100, AT3G11210, AT3G11280, AT3G11320, AT3G11325, AT3G11405,
AT3G11490, AT3G11580, AT3G11780, AT3G11930, AT3G12100, AT3G12590, AT3G12840, AT3G12900, AT3G12965, AT3G13020, AT3G13227, AT3G13270, AT3G13280, AT3G13350, AT3G13430, AT3G13480, AT3G13590, AT3G13600, AT3G13610, AT3G13760, AT3G13820, AT3G13990, AT3G14100, AT3G14172, AT3G14240,
AT3G14360, AT3G14780, AT3G14830, AT3G14880, AT3G14920, AT3G14960, AT3G14970, AT3G15010, AT3G15040, AT3G15080, AT3G15250, AT3G15770, AT3G15830, AT3G15870, AT3G16060, AT3G16280, AT3G16660, AT3G16710, AT3G16780, AT3G16940, AT3G17050, AT3G17100, AT3G17130, AT3G17200, AT3G17261,
AT3G17410, AT3G17500, AT3G17680, AT3G17998, AT3G18170, AT3G18235, AT3G18360, AT3G18560, AT3G19020, AT3G19080, AT3G19100, AT3G19120, AT3G19184, AT3G19200, AT3G19360, AT3G19460, AT3G19480, AT3G19540, AT3G19615, AT3G19663, AT3G19970, AT3G20340, AT3G20510, AT3G20800, AT3G20850,
AT3G20898, AT3G21040, AT3G21100, AT3G21310, AT3G21330, AT3G21530, AT3G21690, AT3G21755, AT3G21790, AT3G21805, AT3G21900, AT3G22121, AT3G22142, AT3G22270, AT3G22450, AT3G22540, AT3G22600, AT3G22620, AT3G22750, AT3G22968, AT3G22970, AT3G23020, AT3G23085, AT3G23160, AT3G23200,
AT3G23320, AT3G23450, AT3G23460, AT3G23530, AT3G23570, AT3G23620, AT3G23740, AT3G23750, AT3G23900, AT3G24030, AT3G24068, AT3G24120, AT3G24190, AT3G24450, AT3G24506, AT3G24518, AT3G24530, AT3G24600, AT3G24840, AT3G25099, AT3G25400, AT3G25610, AT3G25715, AT3G25790, AT3G25795,
AT3G25810, AT3G25870, AT3G26050, AT3G26100, AT3G26110, AT3G26580, AT3G26700, AT3G26820, AT3G26935, AT3G27100, AT3G27180, AT3G27220, AT3G27250, AT3G27283, AT3G27340, AT3G27350, AT3G27500, AT3G27570, AT3G27965, AT3G28040, AT3G28155, AT3G28193, AT3G28220, AT3G28260, AT3G28280,
AT3G28295, AT3G28350, AT3G28370, AT3G28420, AT3G28440, AT3G28460, AT3G28600, AT3G28720, AT3G28790, AT3G28980, AT3G29120, AT3G29130, AT3G29240, AT3G29252, AT3G29305, AT3G29310, AT3G29680, AT3G29720, AT3G29755, AT3G29760, AT3G29767, AT3G29781, AT3G29787, AT3G29830, AT3G29970,
AT3G30110, AT3G30147, AT3G30219, AT3G30280, AT3G30300, AT3G30310, AT3G30335, AT3G30520, AT3G30570, AT3G30712, AT3G30740, AT3G30790, AT3G31023, AT3G31430, AT3G32036, AT3G32050, AT3G32150, AT3G32445, AT3G33055, AT3G33058, AT3G33169, AT3G33530, AT3G41979, AT3G42050, AT3G42052,
AT3G42178, AT3G42180, AT3G42190, AT3G42350, AT3G42400, AT3G42460, AT3G42545, AT3G42550, AT3G42653, AT3G42798, AT3G43060, AT3G43126, AT3G43175, AT3G43230, AT3G43315, AT3G43442, AT3G43520, AT3G43524, AT3G43546, AT3G43573, AT3G43652, AT3G43654, AT3G43670, AT3G43715, AT3G43825,
AT3G43828, AT3G43830, AT3G43880, AT3G43940, AT3G44000, AT3G44205, AT3G44264, AT3G44370, AT3G44450, AT3G44755, AT3G44830, AT3G44850, AT3G45180, AT3G45210, AT3G45250, AT3G45256, AT3G45260, AT3G45490, AT3G45530, AT3G45620, AT3G45673, AT3G45740, AT3G45755, AT3G45760, AT3G45770,
AT3G45830, AT3G45840, AT3G46280, AT3G46350, AT3G46610, AT3G46650, AT3G46870, AT3G46920, AT3G46930, AT3G46950, AT3G46960, AT3G47200, AT3G47410, AT3G47590, AT3G47610, AT3G47680, AT3G48020, AT3G48180, AT3G48185, AT3G48800, AT3G48840, AT3G49000, AT3G49050, AT3G49051, AT3G49162,
AT3G49320, AT3G49645, AT3G49650, AT3G49720, AT3G49900, AT3G49930, AT3G49950, AT3G50030, AT3G50090, AT3G50120, AT3G50210, AT3G50250, AT3G50590, AT3G50610, AT3G50665, AT3G50685, AT3G50764, AT3G50990, AT3G51057, AT3G51090, AT3G51130, AT3G51135, AT3G51370, AT3G51540, AT3G51570,
AT3G51632, AT3G51930, AT3G51940, AT3G52070, AT3G52072, AT3G52170, AT3G52470, AT3G52640, AT3G52660, AT3G52740, AT3G52790, AT3G52870, AT3G52920, AT3G53080, AT3G53100, AT3G53190, AT3G53220, AT3G53600, AT3G53680, AT3G54250, AT3G54290, AT3G54363, AT3G54680, AT3G54750, AT3G54930,
AT3G54940, AT3G54970, AT3G55060, AT3G55470, AT3G55590, AT3G55646, AT3G55735, AT3G55840, AT3G56360, AT3G56410, AT3G56580, AT3G56590, AT3G56600, AT3G56680, AT3G56880, AT3G56930, AT3G57250, AT3G57450, AT3G57460, AT3G57470, AT3G57500, AT3G57540, AT3G57570, AT3G57620, AT3G58060,
AT3G58320, AT3G58520, AT3G58540, AT3G59052, AT3G59110, AT3G59210, AT3G59300, AT3G59415, AT3G59660, AT3G59850, AT3G59880, AT3G59980, AT3G60040, AT3G60080, AT3G60110, AT3G60318, AT3G60560, AT3G60580, AT3G60790, AT3G60910, AT3G60960, AT3G60972, AT3G61490, AT3G61610, AT3G61700,
AT3G61825, AT3G61947, AT3G61962, AT3G62097, AT3G62120, AT3G62190, AT3G62380, AT3G62580, AT3G62650, AT3G62735, AT3G62870, AT3G63070, AT3G63320, AT4G00238, AT4G00390, AT4G00530, AT4G00695, AT4G00940, AT4G01280, AT4G01460, AT4G01490, AT4G01575, AT4G01730, AT4G01870, AT4G01897,
AT4G01985, AT4G02140, AT4G02200, AT4G02410, AT4G02555, AT4G02655, AT4G02660, AT4G02830, AT4G02850, AT4G02940, AT4G03020, AT4G03140, AT4G03340, AT4G03364, AT4G03410, AT4G03480, AT4G03505, AT4G03740, AT4G03790, AT4G04120, AT4G04150, AT4G04407, AT4G04925, AT4G05018, AT4G05160,
AT4G05526, AT4G05620, AT4G06534, AT4G06598, AT4G06642, AT4G06646, AT4G06750, AT4G07330, AT4G07496, AT4G07515, AT4G07516, AT4G07517, AT4G07583, AT4G07730, AT4G07780, AT4G08000, AT4G08071, AT4G08092, AT4G08094, AT4G08110, AT4G08140, AT4G08145, AT4G08210, AT4G08310, AT4G08340,
AT4G08450, AT4G08485, AT4G08740, AT4G08830, AT4G08850, AT4G09462, AT4G09587, AT4G09790, AT4G09810, AT4G10300, AT4G10400, AT4G10430, AT4G10500, AT4G10507, AT4G10510, AT4G10603, AT4G10800, AT4G10830, AT4G11020, AT4G11175, AT4G11200, AT4G11211, AT4G11270, AT4G11290, AT4G11450

Transcription factor: MYB58 (AT1G16490)
